# edema disease

Organism: Homo sapiens
Source: DisGeNET, all sources
Class: Disease or Syndrome

Score below 0.1, mostly text-mined (11):
- MCHR2 (melanin concentrating hormone receptor 2)
- STX2 (syntaxin 2)
- FUT1 (fucosyltransferase 1 (H blood group))
- FUT2 (fucosyltransferase 2 (H blood group))
- SDCBP (syndecan binding protein)
- ST2 (suppression of tumorigenicity 2)
- STX1A (syntaxin 1A)
- SULT2A1 (sulfotransferase family 2A member 1)
- IL33R (interleukin 33 receptor)
- SDCBP2 (syndecan binding protein 2)
- ANKS1B (ankyrin repeat and sterile alpha motif domain containing 1B)

UMLS: C0276093
